Organism: Homo sapiens
Source: Harmonizome dataset GO Biological Process Annotations 2023
Set type: biological process
Association: gene-biological process associations from curated gene annotations
Measurement: association by literature curation

Genes (18):
AGRN CDK5R1 CHRM1 CHRM2 CHRM3 CHRM4 CHRM5 GNA11 GNA15 GNAQ GNB1 GRK2 HRH3 HRH4 OPRM1 PLCB1 RGS10 RGS8

Gene list: G protein-coupled acetylcholine receptor signaling pathway
Any series of molecular signals initiated by an acetylcholine receptor on the surface of the target cell binding to one of its physiological ligands, and proceeding with the activated receptor promoting the exchange of GDP for GTP on the alpha-subunit of an associated heterotrimeric G-protein complex. The GTP-bound activated alpha-G-protein then dissociates from the beta- and gamma-subunits to further transmit the signal within the cell. The pathway begins with receptor-ligand interaction and ends with regulation of a downstream cellular process, e.g. transcription. (Gene Ontology, GO_0007213)
Link: http://amigo.geneontology.org/amigo/term/GO_0007213
